Organism: Homo sapiens
Source: Harmonizome dataset Tabula Sapiens Gene-Cell Associations
Set type: cell type
Association: gene-cell type associations by differential expression of gene across cell types
Measurement: gene expression by RNA-seq

Genes (100):
MMP9, RPH3A, OLAH, NTNG2, TDRD9, PADI4, MGAM, RGL4, S100A12, IL1R2, CD177, PSTPIP2, ADGRG3, FPR2, FCAR, SLC26A8, FUT7, PYGL, GCA, FCGR3B, RGS18, MEGF9, VNN2, MXD1, VNN1,
CXCR1, DYSF, IL18RAP, CMTM2, QPCT, TENM1, F5, KBTBD7, CSGALNACT2, SULT1B1, CSF3R, MCTP2, CACNA1E, NME8, MMP8, PGLYRP1, PLXNC1, ACSL1, MAPK14, SIGLEC5, NAMPT, IL18R1, IRAK3, CCNJL, BTNL8,
ADGRE3, PROK2, ZDHHC19, PFKFB2, LMTK1, SELL, TNFRSF10C, MCEMP1, DHRS9, CYP4F3, FPR1, CLEC4D, CR1, ALOX5AP, NCF4, PRR33, ITGAM, SYNE1, NEIL3, KBTBD6, NLRP12, DDX60L, BCL6, LBR, BMX,
CXCR2, CC2D2B, HMGB2, ALPK1, AGTPBP1, PRDM5, ADAM8, CDA, DENND3, PPEF1, IFITM2, NCF1, MANSC1, MNDA, IL17RA, CLEC4E, ANKRD34B, NBEAL2, ALOX5, MYO1F, KIAA0825, GPR27, SLC22A15, SLCO4C1, KCNE1

Gene list: Bone_Marrow-neutrophil
neutrophil from bone marrow associated with CL_0000775 (Tabula Sapiens)
